Melanocortin receptor 2 (MC2R)
Therapeutic Target Database, successful target

Gene: MC2R
Synonyms: Melanocortin-2 receptor; MC2-R; Adrenocorticotropin receptor; Adrenocorticotropic hormone receptor; ACTHR; ACTH-R; ACTH receptor
Class: GPCR rhodopsin
Function: Receptor for corticotropin (ACTH). This receptor is mediated by G proteins (G(s)) which activate adenylate cyclase (cAMP).

Drugs by highest clinical status
Approved: Cosyntropin (antagonist)
